# sugar:proton symporter activity (GO:0005351)

Organism: Saccharomyces cerevisiae
Source: YeastEnrichr library GO Molecular Function 2018
Set type: genes annotated to a Gene Ontology molecular function

Genes (29):
- CIN10 (Cin10p)
- GAL2 (galactose permease GAL2)
- HXT1 (hexose transporter HXT1)
- HXT10 (hexose transporter HXT10)
- HXT11 (hexose transporter HXT11)
- HXT13 (hexose transporter HXT13)
- HXT14 (Hxt14p)
- HXT15 (hexose transporter HXT15)
- HXT16 (hexose transporter HXT16)
- HXT17 (hexose transporter HXT17)
- HXT2 (hexose transporter HXT2)
- HXT3 (hexose transporter HXT3)
- HXT4 (hexose transporter HXT4)
- HXT5 (hexose transporter HXT5)
- HXT6 (hexose transporter HXT6)
- HXT7 (hexose transporter HXT7)
- HXT8 (hexose transporter HXT8)
- HXT9 (hexose transporter HXT9)
- ITR1 (myo-inositol transporter ITR1)
- ITR2 (myo-inositol transporter ITR2)
- MAL11 (alpha-glucoside permease)
- MAL31 (maltose permease)
- MPH2 (alpha-glucoside permease)
- MPH3 (alpha-glucoside permease)
- RGT2 (glucose sensor)
- SNF3 (glucose sensor)
- STL1 (glucose-inactivated glycerol proton symporter STL1)
- YDL199C (uncharacterized protein)
- YFL040W (uncharacterized protein)
